Organism: Homo sapiens
Source: DSigDB
Evidence: text mining of abstracts

Genes named with it (194):
- MAPK3: PMID 24834705, 24834705, 24130808, 20875867, 19934405, 22265242
- SRY: PMID 23057740, 20009424, 21094888, 23378246, 23525294, 21401432
- KISS1: PMID 21156837, 22537879, 25083187, 23758287, 24500987, 24786546
- EGFR: PMID 25013941, 20969598, 23907767, 23907767, 20645524, 22138413
- EGF: PMID 22147013, 25013941, 19800745, 21855911, 21764895, 22302688
- NR3C2: PMID 22542814, 22067261, 21156647, 23238103, 20654577, 20075416
- DNTT: PMID 24491631, 23064689, 22549095, 24636578, 24094652, 21248196
- DCX: PMID 21715630, 24115109, 21143666, 22792214, 21990242, 23782943
- ASRGL1: PMID 20922811, 23125070, 24255841, 23213681, 22022002, 23684758
- TRIM63: PMID 21045173, 20158492, 19926828, 24390687, 24928725, 23116773
- IL4: PMID 22564626, 21644315, 21644315, 22239184, 24813645, 20070823
- CGB5: PMID 23267835, 20654638, 19838805, 20818262, 21735192, 21989858
- TAC3: PMID 21185367, 23011920, 22654828, 21417773, 21358144, 20019126
- TYRP1: PMID 21732997, 22172341, 22218431, 19811508, 24910644, 23678455
- SOD1: PMID 22185395, 19772892, 21681572, 21794102, 20096345, 22998562
- TLR4: PMID 22712438, 23280522, 22031891, 22031891, 21840183, 21840183
- DLD: PMID 21221200, 21079920, 21619835, 24489673, 21680026, 21898989
- CDCA7L: PMID 24525008, 20482256, 20624442, 24814259, 24447867, 24349372
- ESR2: PMID 22410343, 20873122, 20653036, 23509749, 20200813, 21670126
- BCL2: PMID 21638510, 21440924, 23521341, 24491631, 22479460, 21741397
- GYPE: PMID 21928278, 22175647, 22464229, 24334537, 21098645, 22958586
- IGF2: PMID 23139102, 21703268, 22252677, 21733157, 22120997, 21187099
- HSD11B2: PMID 22532378, 22532378, 20016029, 20417277, 20654577, 23770322
- IL2: PMID 24288743, 21963392, 23394140, 20500694, 20960172, 21525625
- PRDX2: PMID 22956306, 20403869, 20178799, 20961724, 20961724, 23869618
- POMC: PMID 21975846, 21746793, 24738254, 21408198, 21700760, 19576216
- CDH2: PMID 23620436, 21256972, 21399649, 20682309, 23509752, 21812788
- SHBG: PMID 21982723, 20090761, 20703173, 21602316, 21771278, 21715525
- PALS2: PMID 21436259, 23921913, 20537519, 21227944, 21227944, 21672607
- UBL4A: PMID 23954394, 20022929, 20851234, 23183177, 21933223, 20507258
- EPHB2: PMID 23346300, 20962747, 23740083, 24149341, 21441942, 24373827
- ACKR5: PMID 23299768, 24089589, 22913836, 19913782, 21441459, 24305063
- GNRH1: PMID 22522049, 20656270, 21754927, 20398731, 22684083, 22564197
- MMP2: PMID 20059586, 21938680, 21437624, 23773714, 24693338, 24334444
- SRD5A2: PMID 20395661, 24383016, 21511288, 22194745, 23112260, 23505265
- TACR2: PMID 20026092, 20026092, 24013886, 21256589, 21312389, 22555868
- PITX1: PMID 23979817, 19472103, 20598902, 21161266, 21908093, 22879630
- CYREN: PMID 24217678, 19782476, 21179464, 22966452, 20398773, 22238103
- LDHA: PMID 21844991, 20592370, 21965546, 25049550, 25049550, 22098674
- AQP7: PMID 22129755, 19948840, 19948840, 20563931, 20563931, 23850520
- PTGS1: PMID 21377467, 21377467, 20671144, 22974512, 22263837, 20961724
- GCG: PMID 21893609, 22786640, 22617755, 20634525, 20927603, 20420845
- PRL: PMID 22713225, 22419417, 21797985, 20357176, 23214255, 23235136
- FGF13: PMID 19814654, 19814654, 22661309, 22661309, 24607683, 20421132
- IRF6: PMID 20407007, 23280522, 21199063, 20079357, 23657855, 21894328
- LEPR: PMID 20450917, 21933868, 22750459, 20708008, 23592672, 20307649
- CASP3: PMID 22897402, 24813088, 20963827, 24307953, 23554804, 21215763
- SLC17A5: PMID 19472103, 21042468, 22907511, 23238051, 24632374, 19902160
- PDX1: PMID 21412037, 20302644, 21214500, 22219300, 21540574, 21388611
- OPTN: PMID 21244104, 22613707, 21460860, 24288243, 22897716, 20215413
- PLAU: PMID 22479460, 22669085, 22008534, 23678134, 23884860, 23926511
- PPIG: PMID 22499515, 24681204, 22735441, 24517071, 20201748, 23036741
- BBS9: PMID 20077101, 21175364, 22392373, 20153705, 22352390, 20623500
- FGD1: PMID 20814886, 23350243, 24840468, 22189453, 22433938, 21682835
- PNPLA3: PMID 23361156, 23071783, 24414393, 21291933, 22141209, 20576266
- TNF: PMID 22596080, 20946175, 19913782, 23182015, 20863443, 23022624
- RNASEH2A: PMID 22580327, 20189893, 20022929, 21670127, 22570336, 22354444
- GCH1: PMID 23327742, 22075531, 23266798, 23843208, 20042297, 21765998
- ESR1: PMID 21050854, 21368111, 23620786, 23347260, 23850073, 24515841
- REG3A (regenerating family member 3 alpha): PMID 24024331, 23332447, 19161232, 22421104, 19932013, 20126616
- IL10: PMID 23608823, 22564626, 19913782, 22239184, 20079357, 21182928
- AFP: PMID 20456606, 23954122, 20592370, 21878089, 23537760, 21336590
- SGSM3: PMID 21638510, 24130808, 24527529, 24149341, 24873153, 24975709
- DECR1: PMID 21567268, 24747772, 20425752, 21177853, 20879989, 21299452
- KAT5: PMID 22962412, 20598641, 21617198, 20022229, 21193188, 21557696
- LEP: PMID 20455963, 21790658, 21777525, 22538751, 19476935, 24840347
- IGFBP1: PMID 20580851, 22105707, 22201940, 21676562, 23638704, 20012940
- CSF2RA (colony stimulating factor 2 receptor subunit alpha): PMID 22081702, 22876290, 22994577, 22285851, 24805147, 20444426
- MPO: PMID 20709520, 21849912, 20213223, 20575981, 21804391, 20332127
- CYP2C8: PMID 21036175, 22178793, 20662593, 21932034, 24004916, 22001251
- ALB: PMID 20727696, 20400148, 20346001, 22240559, 23543029, 22341266
- BEST1: PMID 24364861, 20190368, 23389587, 22248317, 23401682, 23591366
- CEACAM1: PMID 21590731, 23696116, 22407998, 22239174, 23147421, 21333348
- IGLL1: PMID 21748366, 23999642, 20166859, 22111055, 21618655, 22234399
- UGT2B17: PMID 21849521, 24782830, 21928278, 21884791, 22887913, 23796409
- MERTK: PMID 20210774, 21441425, 21513797, 22495674, 21427218, 22865367
- POLR2D: PMID 19910832, 22967812, 22967812, 22023042, 22023042, 19438903
- HEBP1: PMID 23751407, 23756138, 23756138, 24829619, 23514035, 23514035
- TPM3: PMID 22898835, 21404704, 23346300, 21548202, 20500694, 23332447
- IFNG: PMID 21644315, 21644315, 19913782, 20712429, 20505765, 20070823
- MSTN: PMID 22802085, 20801187, 21818626, 20158492, 23714396, 23974769
- PTK2B: PMID 20875867, 20369692, 20554919, 20462044, 21823353, 22275470
- DDR2: PMID 24510484, 21612859, 24714838, 21834870, 22155424, 23130782
- PRRT2 (proline rich transmembrane protein 2): PMID 21367452, 19797427, 22390153, 21374593, 22532564, 24669612
- SLC7A1: PMID 23301443, 19942653, 21681572, 23755935, 22753343, 23849340
- PVALB: PMID 24662155, 22124357, 23284699, 24669984, 23383691, 24845187
- IL1B: PMID 20655936, 20079357, 21786539, 22708417, 20070823, 23750251
- BDNF-AS: PMID 19880806, 23123886, 23123886, 23512738, 23660230, 24887210
- AKR1B1: PMID 20930193, 20435002, 21725330, 22739456, 22479458, 22885558
- GJA1: PMID 22115811, 22115811, 23458200, 23555924, 22426698, 22426698
- REXO1L1P: PMID 20589735, 20540737, 20480277, 20488217, 24669984, 21331628
- ABCA1: PMID 22281525, 20189893, 21441942, 21441942, 24373827, 23920476
- CBL: PMID 24343062, 21081300, 23707571, 21720879, 21712084, 24798384
- CDT1 (chromatin licensing and DNA replication factor 1): PMID 22375007, 23856539, 20713483, 20398731, 21651570, 22843048
- FBXO32: PMID 22383503, 20158492, 19926828, 19926828, 24390687, 24928725
- PR@: PMID 21932036, 22493393, 24915186, 20181795, 21093858, 22837477
- NONO: PMID 21403582, 20362577, 21724336, 24086383, 22031502, 22315450
- ROCK1 (Rho associated coiled-coil containing protein kinase 1): PMID 20067462, 23076741, 24607544, 24975709, 20207835, 22489802
- ISYNA1 (inositol-3-phosphate synthase 1): PMID 23892217, 21691090, 21561845, 23392896, 23085480, 23085480
- MTR: PMID 24422881, 23522436, 24634831, 23027402, 23826018, 24250904
- NR3C1 (nuclear receptor subfamily 3 group C member 1): PMID 21790368, 24399741, 23499787, 20717994, 21443514, 21507087
- SPMAP2 (sperm microtubule associated protein 2): PMID 22016089, 20843948, 24922532, 21256972, 20335514, 20203337
- GGH: PMID 20439575, 20877284, 24427442, 24435710, 21921571, 20497850
- SST: PMID 19741207, 22017963, 23763306, 20943812, 23485864, 24062698
- LNPEP: PMID 21787702, 24345383, 21312319, 23279510, 21911425, 23412874
- BTF3P11 (basic transcription factor 3 pseudogene 11): PMID 21903971, 22918704, 24756049, 22967165, 22100799, 22100799
- IL3: PMID 22669085, 21366976, 23016593, 21755674, 23884860, 22850685
- CYP11A1: PMID 20063364, 22471796, 20131380, 21503109, 19897027, 21899001
- PTH: PMID 20090667, 21083597, 22278169, 23147421, 22562545, 22802085
- SOX9: PMID 23532621, 23378246, 21412037, 20395670, 24769059, 23433069
- IGLL2P (immunoglobulin lambda like polypeptide 2, pseudogene): PMID 22858015, 21735192, 23763006, 19896173, 20820916, 23173697
- SLC52A2: PMID 21318439, 22212433, 24814259, 24490664, 22050110, 19833192
- VIM: PMID 23496416, 24607646, 23280522, 22968287, 23193669, 24059098
- TP53: PMID 24853426, 23403291, 19085997, 22564900, 22486281, 21051157
- INSR: PMID 19896308, 20374961, 20147730, 21747118, 21301931, 21602145
- BRD2: PMID 21397204, 20144980, 20078518, 20526662, 20881242, 22466990
- RLF: PMID 22015156, 21872311, 21377298, 22127307, 20569797, 21745491
- PTN: PMID 20812209, 20812209, 22273727, 22273727, 22273727, 20126974
- NR4A1: PMID 20713504, 22683664, 24512812, 24149917, 23399300, 23395683
- KRT6B: PMID 21426697, 20799853, 22002785, 20377311, 22111055, 21480586
- F3: PMID 20684318, 24615212, 22008534, 23974081, 19330342, 23926511
- INS: PMID 22827297, 23080278, 21816787, 23051606, 22548055, 24840347
- SULT2A1: PMID 23084789, 22985672, 24971919, 21852391, 22296561, 20518186
- HSD11B1: PMID 22044661, 21823337, 24722171, 22266332, 22764516, 22604628
- PPT1: PMID 21358144, 21554883, 20210774, 23034157, 21086439, 22822161
- EDN1: PMID 22281885, 22281885, 23330684, 23330684, 22372527, 23921139
- VDR: PMID 19756704, 21975377, 22507038, 23059473, 23850520, 20711952
- PPARG: PMID 22967372, 23552495, 22279657, 24258473, 22303438, 22208735
- ACP2: PMID 24145129, 21417773, 23728177, 23076741, 23076741, 24008333
- ST3GAL4: PMID 20456630, 20093993, 22166789, 21241692, 22347453, 23661600
- MMP9: PMID 20059586, 20943210, 24106075, 24106075, 22952646, 22328081
- SLC2A4: PMID 19328476, 23104419, 22572996, 23045189, 23744766, 23007523
- ACE: PMID 20170341, 24219006, 23160774, 23899907, 19636212, 20608988
- CFDP1: PMID 22723310, 22924057, 20874437, 21868687, 22525978, 23315980
- NFKBIL1: PMID 22954695, 23209194, 23209194, 22147445, 23987090, 23987090
- IGF1: PMID 21059836, 21311349, 22201940, 23438236, 22257467, 21753778
- PON2: PMID 20022229, 21193188, 22504910, 21557696, 22642161, 22703625
- HBB: PMID 21422881, 20525906, 20535714, 22285395, 22876154, 23162102
- NR5A1: PMID 21651570, 22615892, 22615892, 23423282, 23423282, 19814654
- IGFBP3: PMID 23084566, 19778294, 19952275, 19952275, 20169359, 21947778
- TCP1: PMID 22678599, 23972627, 21110174, 23171170, 20490690, 20490785
- EREG: PMID 22203802, 23552580, 23063432, 22266118, 22410343, 23174754
- CYP2B6: PMID 20425752, 20879989, 21860465, 24924386, 23233063, 21480586
- TNFSF11: PMID 23528252, 23355097, 22967165, 22100799, 23509752, 21979299
- IHH: PMID 20820132, 24385983, 20826577, 20382682, 22940087, 24251138
- STAR (steroidogenic acute regulatory protein): PMID 22373495, 23522077, 19862501, 24704264, 22712718, 21600210
- KISS1R: PMID 24918545, 21303948, 22178782, 19934405, 24356680, 19944729
- MYC: PMID 22869780, 23704919, 23403291, 23403291, 21859492, 24053777
- CYTL1: PMID 24657867, 24259377, 22285601, 24596126, 20595043, 24434282
- PLXNA3: PMID 22870321, 22192402, 22672563, 20601412, 23751412, 25029014
- CYP21A2: PMID 23322511, 23322511, 23357572, 22802425, 22802425, 24702195
- TRH: PMID 24296042, 20594780, 20594780, 21330373, 24397058, 20231366
- HESX1: PMID 24126190, 20922811, 22852855, 24444667, 20052771, 24639803
- HSD3B1: PMID 24136276, 19926940, 23421880, 23064086, 23259004, 24447867
- PCOS1: PMID 21793282, 23794400, 21041013, 24711896, 24992782, 20846294
- GHRH (growth hormone releasing hormone): PMID 21467302, 21613353, 21277816, 23033214, 23397510, 21269363
- CPB1 (carboxypeptidase B1): PMID 20798244, 20529578, 20024693, 20574914, 22112501, 22112501
- SCN5A: PMID 22827560, 22999555, 21717175, 22811313, 22576737, 20801436
- HLP: PMID 21186373, 21186373, 23505106, 22319006, 22298448, 22643301
- SIL1: PMID 21738108, 23859250, 21502933, 19694928, 22524522, 21572448
- GCK (glucokinase): PMID 23816767, 23260553, 21135929, 21084399, 22919992, 23504930
- RXFP2: PMID 23595905, 21415739, 22800961, 21403659, 24465164, 24640568
- GSTK1 (glutathione S-transferase kappa 1): PMID 20083122, 22175647, 24739064, 20487198, 21354591, 22315592
- FBRS (fibrosin): PMID 22964136, 21612653, 21403421, 21557276, 24639797, 20596715
- GPX1: PMID 20372978, 21146287, 20696235, 20540737, 21785825, 20388554
- FST: PMID 24305501, 20801187, 21818626, 22138414, 22315445, 22693174
- SLC25A20: PMID 19900488, 22209852, 24114688, 23023216, 21443511, 24250491
- CASP9: PMID 22564900, 21855911, 21856376, 24161766, 22178941, 21476075
- AURKB (aurora kinase B): PMID 21354437, 20505099, 21402455, 20307649, 22302688, 24020966
- PCNA: PMID 23356978, 23756825, 24075369, 21789670, 23529937, 21215763
- ATP8A2: PMID 20946949, 21530548, 23526545, 20691154, 21733157, 21962027
- VEGFA: PMID 21458034, 22752705, 22128764, 23559905, 19716283, 21366976
- PDE5A: PMID 21834870, 23892217, 22971615, 23486196, 23486196, 21750754
- IL6: PMID 21842214, 23979817, 22031502, 19756700, 24662155, 24662155
- CYP17A1: PMID 23124045, 22057547, 20699380, 24223995, 21458522, 21046364
- HSD17B1: PMID 23376007, 23898489, 21802064, 20863068, 22593016, 22821767
- CYGB: PMID 20187577, 22128891, 24399741, 24114688, 23704697, 24794342
- RETN: PMID 20706676, 21660442, 23550861, 23680257, 22999785, 21495802
- HSD17B6: PMID 24239981, 22785258, 22001938, 21039282, 23073980, 20016029
- GINS1: PMID 23332447, 24175567, 22049804, 23954356, 23213681, 24953607
- AGT: PMID 23142467, 23356882, 21537151, 19797427, 19889957, 22565127
- FSHR: PMID 23856539, 20858754, 21567650, 23467740, 24713829, 20424380
- AHR: PMID 20681930, 23689136, 20004983, 22483799, 21979172, 24185101
- SRD5A1 (steroid 5 alpha-reductase 1): PMID 21731732, 20977699, 20446824, 24744519, 22385128, 21795608
- TRAPPC9: PMID 23258626, 22348614, 22876154, 19903801, 24635395, 21600210
- SERPINB2: PMID 23657855, 23826780, 22552687, 22552687, 23280867, 23008706
- FOXO3: PMID 20032061, 20850791, 20738430, 21880219, 23116773, 20724185
- IRS4: PMID 22304924, 19328476, 19328476, 20147730, 21747118, 21301931
- CD4: PMID 21218609, 23735854, 24262237, 20371839, 23895706, 23095082
- LPL: PMID 24044108, 19780863, 22363653, 20371844, 19500113, 20682840
- EMCN: PMID 24520490, 23412874, 24702894, 20645801, 20303481, 22653963
- COX8C: PMID 21182933, 24735327, 24424039, 20682309, 21443490, 21381083
- HSD17B3: PMID 24979775, 22876557, 22876557, 22578489, 23125070, 21925253
- PGR: PMID 23454442, 20729516, 23524273, 23318255, 22387987, 24247806

Compound: 17-Hydroxy-17-methylandrost-4-en-3-one
